increased pulmonary ventilation
Rattus norvegicus, Rat Genome Database, Mammalian Phenotype annotations

increase in the respiratory minute volume, or the total volume of gas per minute inspired or expired expressed in liters per minute; refers to the exchange of air between the total respiratory space and the environment

Identifier: MP:0005575
Synonyms: increased respiratory minute volume
Parent terms: is a abnormal pulmonary ventilation
Child terms with annotated genes: hyperventilation (1)

Genes whose perturbation gives this phenotype (1):
- Tardbp (TAR DNA binding protein): PMID:27793099

Further genes annotated to more specific terms (1):
- Kcnj16 (potassium inwardly-rectifying channel, subfamily J, member 16)
